Organism: Homo sapiens
Source: LncTarD

Positively regulated targets (2):
- BTG2 (BTG anti-proliferation factor 2): Cervical cancer, ceRNA(miR-27a-3p), cell proliferation(-);cell migration(-); PMID 33025678
- HPDG: Lung cancer, ceRNA(miR-301b-3p), cancer progression(-); PMID 34561789

Regulator (lncRNA or gene): LINC01089 (long independently transcribed non-coding RNA 1089)
